Organism: Caenorhabditis elegans
Source: TransmiR v3, ChIP-seq

Level 1: binding at a predicted promoter (1):
cel-mir-249

Transcription factor: him-3 (HORMA domain-containing protein)
